Transcription factor: Prdm5 (PR domain containing 5)
Organism: Mus musculus
Source: TFLink, small- and large-scale evidence

Targets (2384):
Hs6st2, Zfp667, Fto, Rab30, Ncln, Syce1, Zmiz1, Ppp1r1a, Ik, Pex16, Slc25a54, Mdga1, Sdr39u1, Fpgt, Smpd1, Pdk1, Map3k7, Swt1, Clcn7, Naglu, Cep97, Ppil2, Zfp644, Lonp1, Nicn1,
Gkap1, Cic, Ccl6, Rpusd2, P3h3, Cpped1, Nup43, Mgp, U2af1, Hsh2d, Dnmt3a, Zfp623, Mgme1, Iglc2, Ddx47, Col3a1, Anks1b, Col5a1, Zfp13, Cbarp, Gbf1, Sorbs2, Pkn1, Rpgr, Esrp2,
Dync1i2, Chd5, Vps28, Rbm38, Ago4, Serpinb9b, Rnps1, Atp5pf, Apmap, Ttc41, Grb7, Capn3, Krtap2-22, Bysl, Zfp51, Tex2, Col6a1, Timm22, Ccdc171, Trir, Slc6a2, Gpbp1, Tmem63b, Mapkapk5, Zfp712,
Adarb1, Atp6v1c2, Acp6, Mcoln1, Prkcsh, Pop4, Mrc2, Ndufaf4, Gnptab, Gm266, Rps6kb2, Chmp4b, Ibtk, Asic1, Cttnbp2nl, Tnfaip3, Ppme1, Zmynd8, Snap91, Perp, Stx17, Cdk18, Pole2, Gen1, Dbp,
H4c1, Clip1, Msmo1, Klf10, Bub3, Qrich1, Slc30a1, Sigmar1, Tbc1d7, Rabl6, Fanci, Pfdn4, Nup214, Atp1b2, Msh4, Gxylt2, Ccdc174, Mxd3, Polr2j, St8sia1, Tctn3, Slc33a1, Papola, Gm28557, Nt5e,
Col11a1, Ipo11, Hormad1, Ugdh, Tmed2, Zfp661, Gnas, Tmem59, Mrpl2, Notch1, Zc3h13, Rrm1, Rangap1, Rccd1, Atf3, Mettl8, Slc26a8, Bms1, Mrps31, Cdc42ep4, Entrep3, Tbc1d2b, Sh3yl1, Zfp28, Sgip1,
Zfp82, Pphln1, Cdca3, Rcc1, Nif3l1, Cxcr4, Guf1, Ncapg, Ipo4, Bag6, Txndc5, 4933424G06Rik, Pdgfra, Mis12, Ccdc126, Bloc1s4, Pinx1, Ccnb1, Nrde2, Alg9, Btbd2, Zswim8, Rbms1, Mgst3, Gsdme,
Tmem232, Srsf2, Kif1a, Rpp14, Slc35b4, Psma1, S100a6, St6gal1, B4galt3, Hnrnpk, Cage1, Rasa4, Rrp8, Hapln3, Wnt9a, Pla2g12a, Atf7ip, Gnb1l, Rap2c, Madd, Napepld, Eapp, Enc1, Mvk, Susd1,
Herpud1, Cenpt, Top2b, Fbxw9, Limk2, Pdf, Nudt9, Tmem163, Mrpl52, 1810049J17Rik, Tmed8, Snx12, Kank1, Epb41l5, Taf11, Stk25, Gpr139, Sp7, Calr3, Tmem53, Rab40c, Dcun1d4, Lrrn4, Triobp, Tubb5,
Mtnd1, Lypla1, Gtf2b, Rps5, Cdhr4, Cby3, Slc25a23, Gadd45g, Itgb4, Rdh11, Stab1, Fdft1, Senp2, Efna5, Mrpl32, C1qbp, Hccs, Polr2l, Lrrc8a, Pemt, Pxylp1, Noc4l, Thtpa, Vim, Skic8,
Ppp2r1b, Brca2, Atg10, Vps18, Col1a1, Ca11, Actn4, Lman2, Gm10722, Pet100, Ankrd40, Me1, Catspere2, Pigu, Hsd17b2, Ppm1h, Apba3, Kmt5b, Arhgap10, Ablim1, Ints9, Actb, Lpin2, Nudt21, Aebp1,
Col15a1, Zfp637, Mex3d, Col12a1, Mtx1, Hnrnpl, Mecr, Mapk14, Hspd1, Speg, Shisa4, Tmem120b, Dhx16, Col9a2, Maf1, Hadhb, Tmem161a, Col16a1, Spns1, Arhgap22, Tbx2, Rnf44, Sema3b, Trrap, Slc30a3,
Zyg11b, Napa, Rbm6, P3h4, Rrm2b, Ddx19b, Gpd2, Ca14, Clcn4, Gtf2f2, Sptan1, Slf1, Adgrl2, Kcnn3, Pde7a, Stau1, Pds5b, Gm10842, Emc7, Ggt1, Mtch2, Lrrc14b, C4bp, Gak, Xpo6,
Herc4, Fndc3a, Ndufb5, Slmap, Rnf217, Map2k1, Slc25a16, F2rl2, Adat2, Ctdspl2, Ak8, Zfp213, Gapdh, Tpd52, Rrp9, Scfd1, Aebp2, Frmd4a, Add1, Cacnb2, Gad1, Cops7b, Rpl38, Arfgap2, Gpn3,
Snai2, Faf1, Ankrd66, Fkbp3, Epha3, Gm20390, Adamtsl3, Nfxl1, Gna15, Hrh1, Akap10, Mepce, Gm21985, Ccne1, Slc29a2, A730071L15Rik, Esyt2, Man1b1, Mettl22, Zmynd10, Timm17a, Lypd2, Adss1, Tatdn3, Dus2,
Ntan1, Lmod1, Irak1bp1, Gins1, Dtx1, Wdr3, Arhgef1, Lrig3, Kctd13, Aftph, Nme9, Emid1, Orai2, Recql5, F2, Btf3l4, Phf3, Trmt10a, Neurl2, Sycp1, Klhdc3, Adamts2, Morf4l1, Tmem69, Ank2,
Rbm41, Acp2, Rif1, Nhlrc3, Tsc22d2, Mycbp2, Bhmt, Eif3b, Bap1, Slc35e2, Rnf141, Col4a2, Fam171b, Med12, Skp2, Ano8, Cops8, Kmt2a, A430033K04Rik, Rsrc1, Mea1, Kcna2, Sh3pxd2b, Zfp729a, Hnrnpab,
Kifap3, Rhobtb1, Atp5f1e, Brat1, Meiosin, Ano7, Hspb2, Atg16l2, Shisal2a, Atp5mc2, Slain1, Etl4, Prrt2, Cct4, Psme3, Zfp708, Gabbr2, Msl3, Rpl29, Lurap1, Mettl21a, Adgrd1, Hdhd2, Prkcz, Nudc,
Tbc1d9b, Ift172, Glb1l2, Gtpbp10, Podn, Aar2, E2f3, Snx17, Eif2s1, Fbxw11, Bcl11a, Tpd52l2, Sde2, Invs, Iffo1, Anp32a, Cltc, Tfap2c, Cuedc1, Tpm2, Rin3, Bloc1s5, Rab5a, St7, Txn1,
Rgs14, Usp20, Tfip11, Ranbp6, Tarbp1, Srpk2, Echdc2, Fmc1, Rnf166, Atl3, Pygb, Agfg2, Washc5, Tlk2, Cdo1, Inhbb, Unc119, Nmrk2, Fsd1l, Tm9sf2, Lpar5, Zfand5, Dlx1, Zfp553, Top3a,
Lmtk3, Otos, Map3k4, Gstz1, Iftap, Rrm2, Hsd17b8, Tfg, Slc37a2, Igfbp4, Hoxd1, Cep250, Tnrc18, Ints2, Aurkb, Ptdss2, Cdc16, Zfp524, Cacna1b, Sp3, Pacc1, Usp36, Pcdhga3, Slx4ip, Lrp2,
Marchf11, Yrdc, Sco1, Glmp, Wdr90, Gm10719, Rpl36a, Zfas1, Chn2, Slc2a3, Tmem179b, Meis2, Inava, Flt3l, Fa2h, Ctu1, Nr2f2, Polr1b, Rasd2, Chd3, Apbb3, Cnot1, Slc45a3, Sec23ip, Hexd,
Atp5po, Sack1g, Gfus, Tyw3, Tecpr1, Loxl3, Cdc20, Foxa2, Ctu2, Zbtb3, Scnn1g, Slc6a17, Rara, Ino80b, Asap2, Fermt1, Prkcb, Fxr2, Trpm8, Focad, Atrn, Atp5pd, Zkscan2, Psma2, Zeb2,
Lztr1, Nolc1, Eef1akmt2, Gpam, Rptor, Zfp523, Haus2, Exoc4, Nfya, Arl10, Arhgef7, Ubxn8, G430095P16Rik, Abhd14b, Atoh8, Gm20662, Mrps7, Tubgcp6, Amotl2, Avpi1, Arih2, Rbks, Shank3, Gle1, Evi2a,
Sidt2, Inpp5f, Herc3, Tmem147, Tmco4, Synpo2, Atrip, Zfp286, Phf7, Pik3ca, Ppp6r3, Resf1, Ulk2, Smpd3, Garre1, Septin8, Adipor1, Pick1, Mtg1, Cenpf, Defb43, 4930447C04Rik, Nsmf, Ube3d, Keap1,
Heatr4, 1110004F10Rik, Tle3, Rab27a, Dot1l, Med6, Cryzl1, Srpk1, Chp1, Rasgrp4, Zfp790, Nrg2, Fam178b, Rad50, Gid8, Ndufs4, Cracr2b, Nr1d1, Ap1s1, Hmmr, Grk5, Slc60a1, Faah, Rps18, E130114P18Rik,
Gm28778, Rnf126, Gstm2, Mrs2, Aup1, Churc1, Zfp235, Neurl4, Gm42878, Rnf8, Adra1a, Flad1, Cyb5d1, Get4, Cpsf1, Hcfc1r1, Dmrtb1, Sh3bp5, Gspt1, Zdhhc3, Tmcc1, Soat2, Rbak, Atg4b, Actr1a,
Mob2, Srrd, Gpat4, Cdc26, Acsf3, Wdr12, B3gnt8, Ptma, Ifit1bl2, Zfp709, Rps4x, Cox4i1, Gm8797, Pip5k1c, Lnx2, Znrf1, Hnrnpf, Nfs1, Rbpms, Rfc2, Tsc2, Mrpl34, Wnt10b, Cdan1, Wapl,
Zfp410, Rhpn1, Gnat1, Rnf121, Pms1, Naprt, Rundc3a, Sirt4, Zfp536, Sugp2, Rph3a, Slc5a8, Pnma1, Pura, Timm13, Eno2, Snn, Ticam1, Hgh1, Pot1a, Mob1b, Hlcs, Vma22, Slc20a1, Ahnak,
Dohh, Elmod3, Retsat, Lonrf2, Kptn, Pom121, Pdlim5, Pfn4, Csrp2, Mn1, Kansl1, Wdr37, 4933430I17Rik, Rps12, Dhx9, Ttbk2, Smpdl3a, Nbr1, Il20rb, Piezo1, Parp14, Sdc2, Coa6, Aasdh, Bola1,
Carf, Rpl34, Zfp382, Zfp407, Samd15, Pgap1, Stxbp4, Bckdk, Prkd3, Mprip, Dennd4b, Thrb, Tmed9, C1d, Creb3, Wbp4, Tmem167b, Fitm2, Slc72a1, Cdk8, Nacc2, Atp6v0b, Osgin2, Cmtr1, Letm2,
Wdr45b, Acbd6, Klc2, Ngly1, Gdnf, Gss, Serping1, Usp53, Tfam, Dlx4, Lbh, Uqcc4, Gm10717, Klhdc2, Abitram, Tm7sf2, H2ac1, Smcr8, AA474408, Eef2k, Dnai3, Dbn1, Irf2bp1, Bbs5, Cntnap3,
Anapc5, Rrp1, Nox4, Crtac1, E2f6, Spdye4b, Ndel1, Acss2, Hells, Epb41l1, Uap1l1, Stxbp6, Polr3g, Mtif2, Akt1s1, Cbll1, Gpt2, Etv4, Dhx29, Trip10, Phlda3, Myl6b, Fancg, Trp53inp1, Abhd13,
Rbms3, Fhdc1, Zswim9, Sardh, Lmbrd2, Gypc, Lin37, Ttc34, Mmachc, Kmt2e, Trim28, Ccdc106, Zfp949, Fkbp10, Rab44, Map3k1, 9130230L23Rik, Filip1l, Ppil4, Prdm1, Cdadc1, Nr2e1, Smurf1, Chmp2a, Prpf4,
Mafg, Hsp90aa1, Pigg, Nudt13, Smarcd3, Dusp15, Rdh10, Brd2, Coq5, Zfp37, Apbb1, Tanc2, Mrpl39, Syde1, Abca4, Pfas, Syne2, Nfasc, Mroh5, Eif3a, Pcyt1a, Sec31b, Ift122, Ift54, Hnrnph1,
Znrf2, Ywhaz, Mob3b, Klk1b22, Unk, Commd1, Col20a1, Cep70, Ssr2, Cdc73, Cand1, Abca17, Map3k10, Ccdc57, Tada2a, Tmem183a, 1700001O22Rik, Kif3c, Uggt2, Rpl4, Zfp706, Prim1, Prss56, Six3, Trpm2,
Xab2, Grifin, Slc25a29, Ssr3, Cibar1, Gm20449, Hmgcr, Tpcn1, Magoh, Vti1b, 3110070M22Rik, Nup210, Scg3, Sik1, Adam22, Hspbp1, Fam217b, Gm42674, Asb16, Rgs3, Bcl9l, Mosmo, Sgsh, Mcidas, Adamts4,
Arl5b, Mrps17, Sgms1, Dand5, Cebpg, Ddx49, Qdpr, Paip1, Dnase2a, Ube2q2, Magohb, Rbfox1, Pole3, Sltm, Kif15, Nkiras2, Reln, Shprh, Mkks, Cilk1, Atp6v0a4, Epc2, Rpl3, Kank2, F11r,
Btbd9, Rab29, Cep57l1, Relt, Rce1, Zfp948, Gna11, Agfg1, B4galnt3, Irak2, Ifngr2, Lrp4, Dnajc7, Zfp653, Dnah2, Slc38a10, Duox2, Nrxn2, Plod2, Slc9a8, Dusp2, Pir, Zfp143, Klhl15, Fbxo22,
Riok1, Acp1, Trpc4ap, Clcn3, Rab5c, Syndig1, Tmem25, Pex12, Scrib, Txndc15, Ica1l, Triap1, Clpb, Fiz1, Paip2b, Gm5447, Ctsa, Srsf3, Cisd1, Kcnb1, Nhlrc1, Foxd2, Lrr1, Mettl25b, Rdh5,
Cwc25, Rasef, Oaf, Tsnax, Scyl3, Npdc1, Carmil1, Fam234b, Clp1, Larp1b, Usf2, Csgalnact1, Zim1, Arhgef28, Ccdc90b, Rbl2, Zic4, B9d1, Lyrm1, Gclm, Sfi1, Slc4a1ap, Itga8, Bmyc, Arhgap1,
Ap4m1, Brca1, Trim47, Reck, Smndc1, Dna2, Cenpo, Cox11, Sgpl1, Cipc, Spats1, Usp22, Nrxn3, Srsf11, Mov10l1, Tmem217b, Bclaf3, Pakap, Ap2b1, Hspa12a, Polr1d, Ginm1, Rps6ka2, Alg12, Mbd6,
Clic4, Psmd11, M6pr, Isg20l2, Ercc4, Fam120a, Fbxw7, Nat10, Smim20, Specc1, Brme1, Fkbp1b, Cyth1, Cdk11b, Cntln, Ttc14, Scn8a, Xkr8, Ube3c, Syt5, Fam135a, Atosb, Usp31, Ftsj1, Mims1,
Rps25, Abce1, Odaph, Ggt7, Prkar2a, Rpgrip1, Shoc2, Igf2, Lrrtm2, Thap4, Col13a1, Jmjd4, Dnmt3l, Mrgbp, Atf6, Impdh1, Tmem115, Acan, Srsf7, Nthl1, Snx5, Col11a2, Tpr, Slc29a1, Manbal,
Gpbp1l1, Eif2s2, Nrp1, Foxb2, Lhx1, 9130213A22Rik, Tef, Daxx, Cnot3, Cmah, Hey2, Ctif, Wnt6, Ddx23, Med9, Cnnm4, Hmgn3, Mrrf, Nup205, Kif5c, Msh2, Gmeb2, Rnf187, Setd5, Ccdc7a,
Insm1, Ece1, Dux, Tbc1d12, Zfp326, Adm, Piwil4, Rpl9, Rlf, Atp8b1, Lrrtm3, Carnmt1, Upf1, Krt19, Kat8, Gdi2, Cdh3, Fbxo9, Mrpl14, Pdlim2, Helb, Emc3, Snx1, Dram1, Brms1,
Ube4a, Dmwd, Ism1, Morc2a, Leap2, Ints10, Trmt1l, Fastkd1, Tbca, Atp5f1d, Galnt16, Fntb, Rab3gap2, Mbip, Arhgef10, Mynn, Cdkn2a, Bcl9, Flrt2, Nfe2l1, Smarcal1, Smu1, Fgf12, Dmxl1, Lig4,
Asf1a, Nufip1, Txndc12, Crkl, Ankrd24, Depdc7, Rmdn3, Ebag9, Emc4, Nanp, Bcl7b, Lrriq3, Gnai3, Pkd1l2, Blmh, Smad7, Usp27x, Cyfip2, Tmem11, Snap47, Glt1d1, Tcf7l2, Snx33, Ccdc163, Hoxb2,
Smad5, Zng1, Klf3, Zc3h10, Sub1, Rac1, Polg2, Prss23, Satb2, Ddx17, Hmx1, Ell2, Zfc3h1, Fbl, Sos2, Sap30bp, Tmem39a, Lsm1, Ormdl1, Dao, Spata7, Myrf, C2cd3, Tmem245, Gm20721,
Lnpk, Slc2a1, Ipmk, Cenpq, Lrrc45, Wdr26, C1ql4, Ephb6, Cmip, Fam193a, Cln3, Rfx2, Trnau1ap, Ubap2, Cd84, Dusp16, Tldc2, Wsb2, Bpifa3, Neurod4, Czib, Wrnip1, Gar1, Hspe1, Zdhhc14,
Tex261, Smoc2, Rpl39, Rrs1, Meis1, Myo6, Coq8b, Kcp, Jrk, Ppp1r12c, Washc3, Sbf1, Fer1l4, Rab43, Mical1, Rap1gds1, Zfp940, Slc12a6, Txndc9, Banp, Hoxc12, Gpr108, Ppil3, Kiaa0895, Lins1,
4930579F01Rik, Lrwd1, Jpt2, Pcmtd1, Ccdc138, Pard3, Postn, Fam98c, Tmem214, Meig1, Ube2d2b, Misp3, Nfix, Chd6, Tlcd3b, Plec, Pla2g10, Lsm14b, Pcdh1, Mat2a, Col22a1, P4ha3, Tiparp, Tasp1, Cyb561d2,
Cope, Depdc1a, Zcrb1, Dennd1b, Palb2, Patl1, Atg7, Crebl2, Lsamp, Rab15, Mt-Cyb, Gm28041, Nol10, Cct5, Srsf9, Gm10720, Asb7, Rab11a, Alkbh3, Sart3, Plgrkt, Srcap, Barhl1, Kbtbd7, Abhd6,
Trub1, Rab5b, Ipo7, Gm11733, Nsa2, Homer2, Ddx18, Sephs1, Nfx1, Zcwpw1, Tchp, Paf1, Gdf6, Gulp1, Atp13a2, Romo1, Rrp15, Malt1, Syncrip, Tmem26, Pex19, Mus81, Mrpl13, Uba2, Eif5b,
Mkx, R3hdm2, Xpr1, Zfp58, Alkbh4, Yipf1, Tspan9, Nagk, Ltbr, Mrps6, Capn15, Acbd5, Cox20, Alkbh2, Etfdh, Sh3bgrl2, Cacna1c, Bod1, Mrps15, Dcaf13, Mdfic, Plekhd1, Nnt, Tspan4, Nxt1,
Tcirg1, Rpl7, Txndc17, Hnrnpa2b1, Rsu1, Dhx30, Smim30, Cpt1c, Hexim1, Clcc1, Opa1, Zfp961, Slc25a32, Tmem35b, Bdp1, Prex2, Evi5l, Rhoq, Zfp568, Cmss1, Inca1, Yipf2, Bhlhe40, Ccdc3, Ppp2r5b,
Rbm20, Acsl6, Col9a3, Slc9b1, Slc24a4, Oas1c, Garnl3, Plscr1, Cbr4, Lingo2, Tor1a, Siah2, Kiaa0100, Taf6l, Vdac3, Cd82, Castor2, Marchf6, Frmd5, R3hdm1, Pccb, Fgf6, Ing3, Nabp1, Cdc7,
Strn4, Hikeshi, Slc39a6, Tmem267, Rttn, Eif2b1, Sec62, Esyt3, Trappc13, Pacrgl, Best2, Rfc1, Slc12a7, Rpl23, Upf2, Gm21738, Ccdc107, Ube2g1, Hoxa7, Snrpc, Gm5113, Ubxn1, Pagr1a, Slc15a1, Nup133,
Hmbox1, Xpo4, Rev1, Anxa2, Fam53b, Adgrg2, Prpf39, Brap, Psmd3, Ndufaf2, Kidins220, Agap1, Fam168a, Cul5, Tmem140, Epha2, Prxl2a, Npm1, Fut1, Kmt2b, Trnp1, Gm28044, Osgin1, Glul, Trim32,
Cmc4, Ptp4a3, Vax1, Kbtbd6, Ago1, Myo5b, Far1, Slc25a12, Zbtb7a, Dnajb14, Pcbp2, Ikbke, Cox5a, Btbd19, Brcc3, Sfxn5, Atp9b, Prima1, Poglut2, Uggt1, Ahcyl2, Sec22c, Arid3b, Brpf1, Actr3b,
Cntfr, Eps8, Hnf1b, Esco2, Ppp4r3b, Rps9, Fryl, Pomt1, Zdhhc4, Mrpl45, Zfp280b, Tanc1, Gmip, Abhd12, Tacc3, Actg1, Pcid2, Zfp454, Hcar1, Tmem45a, Clspn, Tmub1, Zfp62, Slc25a5, Yipf4,
Prob1, Psmd13, Tpp2, Nsmce2, Ctbp1, Ralbp1, Osbpl10, Vps51, Adck5, Fam227a, Adrb1, Gtf2h1, Txnl4b, Col6a3, Stxbp1, Arhgef2, Nudt4, Enkd1, Rimklb, Gtf3c3, Zfp12, Zfp629, Lrrc14, Odad3, Mrpl44,
Wdfy1, Dph2, Slc7a1, Icmt, Klhl20, Suz12, Bcar3, Leng8, Bmal2, Itga2b, Mocs2, Prdm15, Nipsnap3b, Ercc1, Fhl3, Tab1, Gpha2, Serinc4, Dctn5, Tmem151a, Ywhag, Igkv8-34, Cttn, Tbccd1, Zfp408,
Gfpt1, Ubr4, Fxyd5, Sdf4, Ltbp1, Kif1c, Usp30, Fscn1, Gpr176, Mtbp, Thbs3, Tm9sf4, Pcmt1, Arl3, Armc6, Slc35e1, Dpm2, Pprc1, Qng1, Rcor2, Ap3b1, Tbl3, Traf3, Zfp455, Gtpbp2,
Rarg, Egr2, Pcyox1, Hsph1, Osbpl1a, Smarcc1, Rpl18, Klhl35, Exosc7, Srrm2, Pafah2, Cacna2d2, Ormdl3, Gadd45b, Ppp6c, Col7a1, Ildr1, Gm11168, Mpi, Phf12, Cryz, Col4a1, Cav2, Exoc7, Tsen15,
Bsg, Spc25, Isca1, Ints13, Lime1, Ido1, Dhx40, Ccdc30, Htra2, Zfp710, Shpk, Me2, Cfap61, Med20, Tifab, Slc20a2, Gemin6, Itgb6, Angel2, Ift88, Dtymk, Katnb1, Nprl3, C130073F10Rik, Exd1,
Tnk2, Elmo3, Vpreb3, Caap1, Aatk, Hs6st3, Actr1b, Rnf157, Med16, Mbd4, Btrc, Mmab, Tmod4, Erp44, Tnpo3, Plaa, Chek1, Pkp1, Ssu72, Cdca5, Celf6, Fbxl19, Pank1, Fgfr1, Hook2,
Klhl33, Rars2, Lats1, Mettl26, Nfatc2ip, Cdc42bpg, Bahcc1, Psmd8, Iqank1, Yipf6, Tusc2, Terb1, Sfmbt1, Emilin1, Vcpkmt, Dsn1, Lypd4, Fastkd3, Thumpd1, Ptbp3, Rell1, Atxn7l3, Pak1ip1, Naa30, Med27,
Thra, Gpalpp1, Prdm5, Nol4, Nelfa, Gm9956, Rgs7, Pex3, Eln, Gng3, Ikzf3, Alyref, Tsc22d1, Nudt17, Washc1, Rpl30, Xbp1, Teddm2, Zfyve19, Zscan22, Secisbp2, Rnf7, Slco1a4, Dusp14, Scarb1,
Ddc, Pcolce, Polr3gl, Rad54b, Hdlbp, Nudcd2, Dcakd, Slc2a6, Syt13, Ywhae, Naa38, Hif3a, Grin2b, Col17a1, Ninl, Tpm1, Dhx38, Tmem175, Elp4, Rtel1, Cib1, Paqr6, Pole4, Sirt1, Ppfia3,
Tshz2, Irgc, Slc39a13, Gm10715, H2ac21, Ndufv2, Rbm22, Zbtb11, Picalm, Zfp36, Fbxo31, Pip5k1a, Pold1, Ilf2, Prr14, Mybpc2, Dck, Pdgfb, Ep400, Top6bl, Ehmt1, Col9a1, Ttll5, Thap2, Slc44a1,
Zfp605, Pias3, Lias, Tbx3, Avl9, Zbtb37, Vps33b, Pomgnt2, Tnfaip2, Hspa13, Dip2a, Plekhg3, Jtb, Fasn, Foxl2, Bdnf, Bhlha15, Rps6ka4, Zfp219, Tmem126a, Plekhh1, Cln5, Nbeal1, H2bc1, Kremen2,
Slc19a1, Fcho1, Lcn8, A830082N09Rik, Slc9d1, Kif9, Evx1, Cobll1, Lamc1, Sp1, Sptssb, Pram1, Cdk5rap2, Sertad4, Slpi, Mtcp1, Oas1b, Golga2, Ccnd3, Pls3, Efemp2, Asb3, Atpaf1, Slc17a9, Mfap5,
Nr2e3, Ankrd26, Grin2a, Ralgapa2, Mcm7, Pitpnc1, Elp6, Nlrp14, Stx12, Nadk, Noct, Abcb9, D630011A20Rik, Tars2, Cfap69, Ppfia1, Upf3a, Ciao3, Rfx4, Epg5, Cnot11, Dll3, Wiz, Gorab, Ddx51,
Zfp146, Ubac2, Ncor2, Slfn4, Ubac1, Rexo4, Abca3, Kctd10, Ift52, Klhl18, Ttll12, Txnl4a, Auts2, Mtrr, Prdm16, Cyb5r1, Trappc6b, Usp5, Col1a2, Tom1l2, Gfra1, Rabgap1, Ptger1, Sap30l, Irf1,
Borcs7, Selenbp2, Camk2n2, Lemd2, Shroom3, Actr5, Ttc39d, Creld1, Msl1, Ppp1r9a, Cobl, Gfap, Fnbp1l, Fmo4, Calcb, Rbm39, Fdxacb1, Mfsd11, Uckl1, Poli, Rasl10a, Aptx, Kmt5c, Plpp4, Akap1,
AY074887, Sp140, Septin2, Rpl37, Rnaseh1, Tfb2m, Ndufs3, Ctnnb1, Ca9, Dut, Tjp2, Fis1, Gga3, Zbed4, D630036H23Rik, Ciao2a, Slc35a4, Bag4, Ndufv1, Lrrc57, Fam228b, Il6, Ppp1ca, Aknad1, Rpgrip1l,
Atg4c, Mest, A930033H14Rik, Cdc42bpa, Hs3st1, Nme1, Henmt1, Slc68a1, Mroh6, Plscr2, Pcnx3, Ptpra, Kpna1, Dnm1, Ago3, Gde1, Zfyve1, Dpy30, Phf21a, Ptprcap, Etnk2, Zfp652, 4933427D14Rik, Rab33a, Dbt,
Cd72, Zfpl1, Oprd1, Anapc10, Fancd2, Fbxw17, Tmem198b, Mrpl55, Thoc3, Rapgef2, Ccdc97, Ldlrad3, Cdk7, Sulf2, Ptpn18, Zfp810, Gm5089, Tmem138, Marveld1, Phf21b, Lasp1, Fam216b, Gad2, Nptx1, Mtpap,
Mtrf1, Kbtbd8, Gse1, Cyp11a1, Pmepa1, Lig1, Bphl, Psmb2, Col5a2, Ccdc12, Psmd9, Dipk1c, Gnao1, Pde6d, Kcnn2, Mmaa, Creld2, AW146154, Traf1, Acaca, Hsd17b14, Dop1a, Klhdc8b, Rnmt, Map6,
Ankrd28, Commd9, Fam13b, Kpna3, Ttc17, Grm2, Sesn1, Rbm43, Wdr19, Wdr1, Rasgrf2, Atr, Xrcc6, Exoc2, Braf, Tmem208, Trim23, Septin9, Sphk2, Mdh1b, Rnf139, Birc2, Ube2j1, Mpv17l, Tgif1,
Pax7, Arpp19, Fam78a, Mknk2, Onecut2, Hes2, Dmrtc2, Actn1, Elf1, Tmem135, Tek, Hdac7, Gm9776, Zwilch, Zfp953, Gykl1, Rnf38, Stmn1, Ace, Ccdc47, Dap3, Hmg20a, Inpp5b, Tulp4, Zw10,
Haus8, Pde4dip, Fubp3, Vps4b, Cenpx, Ube2d1, Cldn12, Fastkd2, Kdr, Mospd3, Klk1, Peds1, Mttp, Lrif1, 2210016L21Rik, Zfp672, Brinp3, Coro2a, Dcp1a, Nup153, Dagla, Adgrv1, Llgl1, Pik3c2a, Atxn7l2,
Gpsm1, Proser1, Nsl1, Rusc2, Tjp1, Entpd1, Sil1, Hsd17b4, Syvn1, Flot1, Nfia, Slc35a3, Drc2, Col27a1, Foxj1, Tceanc2, Reg1, Pnpla6, Prdm12, Kras, Iscu, Scamp5, Dvl3, Spsb1, Zfand2a,
Eral1, Tm7sf3, Nek2, B3galt4, Nat2, Cwc22, Ubqln1, Mafk, Hint3, Cep295, Slc26a5, Psme1, Pard6b, Jade3, Wnt5a, Fam151b, Tln1, Elp2, Swi5, Hsd17b10, Hps4, Ebpl, Mpp2, Vangl2, Cmtr2,
Rmi1, Ndufb6, Agap3, Ap2m1, Ccdc13, Add3, Sh3rf3, Septin11, Shank2, Glo1, Znfx1, Zkscan17, Katnal1, Zrsr2-ps1, Apela, Rab25, Wdr74, Birc6, Esr2, Midn, Fam47e, Zfp148, Cpox, Crnkl1, Nap1l4,
Xndc1, Zfp65, Igf1, Slc7a6, Fzd3, Tnfsf12, Agk, Nabp2, Naa12, Mocs1, Ano4, Aff1, Imp4, Zpbp2, Nek8, Agpat4, Nhej1, Clip3, Bscl2, Dph1, Col6a5, Mapre2, Trabd, Pitx3, Rbm25,
Safb2, Ccsap, Pank3, Atad2, Sfswap, Rab23, Ank1, Dhrs13, Pla2g15, Atp6v1h, Mapk8ip3, Paxip1, Klf15, Derl2, Pmvk, Tmem230, Fam32a, Itsn1, Tor2a, Serhl, Trim2, Trmt44, Sptlc1, Tssc4, Tmeff2,
Lsg1, Zfp664, Serpinh1, Espl1, Synj2, Nsun3, Smim13, Aadacl4fm4, Tmem237, Mid1, Pax1, Cs, Hip1r, Hvcn1, Lrmda, Ogfod1, Nipsnap2, Gchfr, Mfng, Gtf2h3, Aph1c, Rb1, Ap1g1, Hsp90b1, Gsto2,
Clptm1l, 9430015G10Rik, Poc1a, Eprs1, Sstr2, Pabpc1, Abhd14a, Ctdsp2, Tmem229b, Slc9a2, Erlec1, Ctns, Anapc11, Eri2, Ankrd12, Fam216a, Ccdc124, Isl2, Ptov1, Spaca9, Extl1, Afg3l1, Herpud2, Spart, Ctdsp1,
Col2a1, Rxylt1, Supv3l1, Tmem132b, Slc16a3, Gltp, Dhrs4, Gpm6b, Tspan33, Amdhd2, Mtrex, Cc2d1a, Zranb3, Cdc34, Coro7, Alpk3, Oxsm, Adar, Rps23rg1, Mtcl1, Pxk, Drg2, Ethe1, Dusp23, Zscan26,
Dcaf8, N4bp2l1, Nprl2, Otud6b, Cd2bp2, Aox4, Gm49486, Litaf, Igfbpl1, Abcg1, Ivns1abp, Socs2, Icam1, Tex15, Cwf19l1, Otulinl, Grsf1, Zfp456, Por, Bivm, Atp2a2, Elp1, Ctnna3, Sdad1, Thy1,
Lcn9, Sf1, Sec61a1, Rilpl1, Prep, Sdha, Tbcd, Iglj2, Plppr4, Mrpl38, Dcaf17, H13, Stx1a, Gmppa, Nfatc2, Prss16, Stat3, Large2, Babam2, Ankrd53, Sharpin, Abcf2, Recql4, Adprm, Tekt2,
Haus5, Duoxa2, Fam43b, Alkal2, Gm20517, Gm28043, Smurf2, Xntrpc, Ltbp4, Tmc6, Ebf1, Zfp606, Lipe, Aldh3a2, Mettl24, Dda1, Fam221a, Col19a1, Gatc, Zfp503, Gtf3c6, Cbx2, Wdr36, Timm44, Zfp622,
Mast1, Stk31, Uap1, Riox2, Thoc6, Suco, Prkg2, Dnajc16, Ercc8, Fads6, Pum3, Dennd2a, Golim4, Eif2b4, Rbm18, Rprm, Odr4, Ap5s1, Ring1, Arhgef16, Kif2c, Fads3, Kif13b, Lrch4, Edem2,
Cblc, Ccdc146, Chmp6, Cactin, Atg9a, Rab32, Sra1, Tuba4a, Rad21
